# regulation of double-strand break repair

Organism: Xenopus laevis
Source: Gene Ontology annotations
Aspect: biological process
Evidence codes: IEA electronic annotation

Any process that modulates the frequency, rate or extent of double-strand break repair.

Genes annotated directly (1):
- dek.L (DEK proto-oncogene L homeolog): acts upstream of or within, IEA

Further genes annotated to more specific terms (24):
- mre11.L (MRE11 homolog, double strand break repair nuclease L homeolog)
- fignl1.L (fidgetin-like 1 L homeolog)
- chek1.S (checkpoint kinase 1 S homeolog)
- kmt5b.L (lysine methyltransferase 5B L homeolog)
- parpbp.L (PARP1 binding protein L homeolog)
- hdgfl2.L (HDGF like 2 L homeolog)
- parp1.L (poly(ADP-ribose) polymerase 1 L homeolog)
- rnf126.S (ring finger protein 126 S homeolog)
- prmt1.L (protein arginine methyltransferase 1 L homeolog)
- kmt5b.S (lysine methyltransferase 5B S homeolog)
- helb.L (helicase (DNA) B L homeolog)
- slf1.L (SMC5-SMC6 complex localization factor 1 L homeolog)
- rnf126.L (ring finger protein 126 L homeolog)
- rtel1.L (regulator of telomere elongation helicase 1 L homeolog)
- skp2.L (S-phase kinase-associated protein 2, E3 ubiquitin protein ligase L homeolog)
- terf2ip.L (TERF2 interacting protein L homeolog)
- fbxl19.S (F-box and leucine-rich repeat protein 19 S homeolog)
- rnf8.S (ring finger protein 8, E3 ubiquitin protein ligase S homeolog)
- prmt1.S (protein arginine methyltransferase 1 S homeolog)
- kmt5c.L (lysine (K)-specific methyltransferase 5C L homeolog)
- polq.L (polymerase (DNA directed), theta L homeolog)
- plk1.S (polo like kinase 1 S homeolog)
- tp53bp1.L (tumor protein p53 binding protein 1 L homeolog)
- rnf8.L (ring finger protein 8, E3 ubiquitin protein ligase L homeolog)

Identifier: GO:2000779
Parent terms: is a regulation of DNA repair
Regulates: regulates double-strand break repair
Child terms with annotated genes: regulation of double-strand break repair via homologous recombination (18); negative regulation of double-strand break repair (7); positive regulation of double-strand break repair (13); regulation of double-strand break repair via nonhomologous end joining (5)
